Milnacipran
Homo sapiens, Harmonizome dataset DrugBank Drug Targets

Link: http://www.drugbank.ca/drugs/DB04896
Set type: drug
Association: protein-drug associations by manual literature curation
Measurement: association by literature curation

Genes (9):
GRIN1 GRIN2A GRIN2B GRIN2C GRIN2D GRIN3A GRIN3B SLC6A2 SLC6A4
